PMC7997806-41397 2020 194 MOESM2 ESM.xlsx-MAGMA GENE DBP ALL-GENE DBP
Homo sapiens, Enrichr library Rummagene transcription factors

Study: PMC7997806
Set type: gene sets mined from supplementary tables of open-access papers
Resource: https://rummagene.com/

Genes (1441):
MPPED2, CDH18, PPP2R2C, FBLN1, HHAT, PTPRN2, CCDC3, HMGB1, PDSS2, LRBA, EMP2, SGMS1, IGSF11, SVOPL, SLC22A1, CLMP, BRINP1, MRPL37, CSMD3, MCTP1, AGL, NIBAN1, PRKN, PDS5B, AVEN,
CACNB2, ADGRG1, DUSP18, ZNF841, GRIN3A, CCDC171, MAD1L1, ARHGEF7, NREP, DCAF7, PLEKHA4, SP100, AK5, SLC22A23, BCL9, DAZ1, DAZL, NLN, ASTN2, KDM4C, EYA4, FMN1, ENTREP2, SLC7A2, PLD5,
TSHZ2, NTRK1, ARNT2, PBX3, STK32A, SOX13, C3, FAM81A, CAPN13, COL24A1, LANCL1, CTNNA2, CPNE4, LDLRAD3, CDK6, GUCY1A1, SLC7A8, LAMA5, GRIN2A, NRXN1, FTO, SORCS2, ACP3, CAPZB, RAP1GAP2,
RNF4, ABCG8, CRIM1, UHRF2, RPH3AL, PTPRG, MTUS1, CRADD, UMAD1, HS3ST4, GPR39, GSAP, GLYAT, PLCG2, PRKCA, BACH1, SCFD2, AHRR, MBOAT1, USH2A, TDRD3, ARID3A, MTHFD1L, JAKMIP1, AP4E1,
CACNA2D1, ZHX2, ETV6, B4GALNT3, TCF12, PDE1C, DNAH3, SIDT1, COTL1, FYB1, TRIM71, COX7B2, RNF212B, FGF12, FOXP1, EPB41L1, OSBPL2, DYNC2H1, MYH14, LOXL2, AGAP1, RELN, RYR3, SLC25A18, B3GALT5,
DGKG, MTUS2, INO80C, SMOC1, APBB1IP, GAD1, GPR161, DGKB, EPHA4, DCLK1, PRKCH, MATN2, TAFA5, SGSM1, ST3GAL3, ARHGAP44, OXR1, MBD3L1, GLI2, CECR2, DEK, SMIM11, KIF9, CRISPLD2, TPD52L1,
JUP, UNC5C, ITGBL1, EHD3, ASAP1, DRC8, GON4L, ARID1B, PPM1H, GPR158, KIF16B, ESR1, TENM3, NF1, PLCB4, AK4, ERG, TRPM3, FSTL4, TSPAN5, KAZN, OR2L13, CEP152, RBM47, MAML3,
RABGAP1L, SLC35F3, CEMIP2, RGS7, DNAH5, KCNT2, CFAP52, TACC2, ULK4, DTWD2, HK1, SSPN, WDR41, BRSK2, SLC43A2, FBXL18, DIP2C, NLGN1, CHRM3, ZPBP, CDH23, KIF26B, CNBD1, NEDD9, RNF150,
AHI1, VSX2, RASGRP3, FNTB, IGSF21, CGNL1, ZFYVE26, FLT3, HBE1, RYR2, PROM1, ARHGAP42, CCSER1, TCF3, ADAMTS14, VPS13D, TEK, VIT, SMARCC1, KIAA2012, ANKDD1A, ABTB2, ELP4, TIAM2, SUMF1,
SCN7A, AMPD3, MYO10, GRIK3, RCAN2, MEGF11, SLC25A48, DISC1, PRKCQ, AIPL1, AGPAT4, WWP2, BMPR1A, DCDC2C, EML1, THSD7A, EEIG2, PAK5, FARP1, PCNX2, FOXN3, NRP2, PARVA, STAT5B, DGKD,
SCUBE1, JMJD1C, TNRC6C, GALNTL6, BMPER, EPB41L4A, SNTG1, GSE1, ITGA8, MYH15, TYW1, BACH2, GABRG3, DDAH1, ANK2, C1QBP, PREX2, MAML2, PBX1, COL28A1, SERPINA12, HRH1, LDLRAD4, GALNT17, CEP112,
SLC35F1, RFTN2, ADAP1, ITPR1, EPB41L3, PRKCE, CDH7, ST6GAL1, TPD52, RFTN1, LAMA1, SIN3A, GNA14, PDE9A, TNC, SLC25A21, KCNC4, LHFPL3, MDFIC, PRR5L, ENPP2, TJP2, GRAMD1C, PLAGL1, EHD2,
MSI2, DOK7, CDH20, SHISA6, ABCC6, SEMA6D, WSCD1, ZNF407, KCNH5, CCDC6, SLC1A3, CPQ, HSD17B12, SLC27A5, COL13A1, TNN, KLHL2, MYOCD, SPAG16, LYST, RAPGEF4, CACNB4, CCNJL, CADM2, TMEM232,
HECW1, ANO3, IQSEC1, CUX1, CAMK1D, CHD1L, CLDN11, SEMA3C, PADI3, KCNJ6, TRERF1, EIF2B5, PDGFD, SYK, INPP4B, TNS3, YY1AP1, ATP8B1, ERC2, SLC25A26, ELMO1, ATP10A, LRRC4C, ATG7, RIMBP2,
FREM1, KIF6, ZMIZ1, SULF1, CHD5, TRPC7, E2F3, SCN8A, SDK1, ARHGEF28, MYO16, SNRPN, FUT9, KCNQ3, UTP23, IFT74, NHSL1, COLEC12, TENM2, SLC8A1, PATJ, CDH4, RIT2, PWWP3A, LTBP1,
AP3B1, WDFY4, TMEM178B, MGAM, KCNQ5, ITGB3BP, PDZD2, ATAD2, DYSF, CACNA1B, ENTPD5, NSMCE2, SHROOM3, VTI1A, HS6ST1, PTPRO, PCDH15, MGLL, RASGRF2, PDSS1, ADRA1B, ABLIM1, PRKAG2, DKK2, RBM20,
MEIS1, NETO1, LHFPL6, FOXK1, LRFN2, PCSK5, SPHKAP, KSR1, PLEC, KCND3, AGTPBP1, ABCC4, PKD1, RSPH4A, USP43, KLHL29, EYA2, GRIK2, MSR1, GK5, SPATA6L, SERPINE2, PPARGC1A, SYT1, DENND5A,
FBXO11, CERS3, RASGRP1, PTPRM, SAMD5, ZNF536, ANKS1B, THSD4, PITPNC1, ZNF618, CLCN7, FIGN, STON1-GTF2A1L, TAF1B, ZFHX3, FLT1, SERINC5, SPNS2, PLCXD3, XYLT1, FBH1, CDH12, GRM7, LRRC27, NTNG2,
SGK3, HNF4A, CLMN, USP45, UCHL3, BAALC, AKAP7, KHDRBS3, IGF1R, SLC9A9, SLC47A2, CELSR1, EDEM2, TMEM132E, ABCA12, ZFPM2, ADGRB1, CSGALNACT1, RHBDL3, CEP120, PRMT8, FRMD5, JPH3, COL4A2, TNNI3K,
MARK4, RXFP1, SNTB1, NCEH1, SEMA5B, SCAPER, ADGB, LHCGR, PRR5, TTC7A, MFSD2B, CNTN5, KIRREL1, CNIH3, VRK2, PAK2, GPHN, REXO5, KMT2C, NALCN, FARS2, ADAMTSL1, ACYP2, GALNT10, NLRP7,
SUSD3, RHD, CRACD, GPC5, OSBPL1A, SLC27A6, PPP1R15A, CMTM7, CLNK, CDYL2, SSBP3, NUP98, HUS1, CADPS, CLVS1, MTAP, MYRIP, INPP5A, SLC39A11, CTBP2, DNAH11, DTNB, CNTN4, CERS6, NPAS3,
KIAA1217, CPXM2, CCDC85A, CACNG3, ROBO1, PPFIBP2, TPK1, RETREG1, POLR2M, PCSK6, PLA2G4A, ZSWIM9, PALM2AKAP2, PYGL, NOS1AP, THSD7B, SLC2A3, CDC42BPA, MYO1C, SPATA13, GAP43, ADAM23, IL6ST, GMDS, MRPS22,
CNTNAP2, ATP9B, SLC35F4, MYO9B, VWF, PLCXD2, FAM227B, CAV2, PIGX, PADI1, PXDN, LRP2, SNTG2, HAVCR2, ENDOD1, SASH1, OSGIN1, KCNIP1, ALG1, CREB3L2, ALDH1A1, DNASE1, WWTR1, LARS2, FAM171A1,
MACF1, LRMDA, TNFRSF19, KIF26A, NRG3, FAM168A, RUVBL1, SLC24A3, SEC14L5, GIPC2, BMERB1, TAFA4, SLC12A5, OSBPL3, CACNA2D3, CHDH, DGKH, INPP5F, GRHL2, RPH3A, STEAP1, CAPN15, ADCY8, SETD7, TCERG1L,
FAM163A, SPSB1, C1QTNF2, MBP, USP36, IFIH1, DAZ4, CHURC1-FNTB, SPOCK1, CROCC2, SGK1, GRAMD1B, DDX10, KCNH8, KCND2, PLA2R1, XKR6, NXPH1, RNF32, ABCC1, RHCE, GALNT14, LRRC75A, SLC9A8, PALD1,
SLC12A8, PARD3B, SLFN11, ALG1L2, LRRN2, STARD13, SH3RF2, COX10, NR2F2, PCLO, ATF3, KSR2, MKLN1, PCTP, APP, SDK2, ABR, RDX, TSPAN9, CNGB1, MAGI1, C8orf44-SGK3, ZMAT4, PRIMA1, LYN,
NDRG3, ADGRL2, NLRP2, PCP4, ZNF423, CACHD1, IQCK, SRL, CERK, DOCK10, ROS1, MYO1D, DLC1, TFDP2, CHRM2, PLXNA4, ZDHHC11, MDGA1, SVIL, DAB1, GABRA6, TMEM117, RIGI, TMEM132D, NGEF,
POU2AF1, ARID4B, NFIA, CPVL, CNKSR3, CDKAL1, TRPC6, NCOA7, ANK3, RTN4RL1, SIGLEC24P, PDE4D, CUL5, AK4P3, TMEM229B, AMN1, ICA1, ADGRL3, IRF2, SAMD12, PWWP2A, EMILIN2, CAB39L, TOGARAM2, SLC2A14,
LUC7L, RBBP8NL, MYLK, LARGE1, DLGAP1, DAZ2, REXO1, STK32C, ROR2, MCF2L, ADTRP, GFRA2, CHL1, OSBPL10, MYL1, CLIP4, NT5DC1, DNAH8, RIN3, MSRA, TJP1, GLDC, LIPA, POR, HTR2A,
VPS13B, RNF144B, NSD2, NAV2, NECTIN1, NALF1, CCDC30, PELI2, LHPP, MYO3B, MRAP, CES5A, SFMBT2, LAPTM4B, RUFY3, TBXAS1, CDK14, TCF4, PDE10A, SLFN13, SYNPR, SIGLEC1, ANGPT4, PLCL1, TBC1D22A,
TYW1B, RNF213, NEB, CLIP2, PECR, FAM135B, CPPED1, IQGAP2, GRM4, RASSF2, MRPL48, PPP2CB, ALPK2, GRIA4, CDH6, RCSD1, NWD1, PDE6G, TRIO, TCF7L2, NCKAP5, SLIT2, RBX1, COL14A1, BEND7,
CBR4, LRRFIP1, PPM1L, EBF2, DCLK2, KHDRBS2, MGAT5, FGD4, DSCAM, MRPS28, PHACTR3, CIT, SMURF1, ABLIM2, KCNIP4, SV2C, TRMT10A, COL25A1, NKAIN2, ZNF267, DYNC1I1, TG, IL17RB, DHX33, CHST9,
RFC3, MREG, RIMS1, RAB11FIP3, CNTN6, ABCG1, SORBS1, PRUNE2, SCARB1, VAT1L, MARCHF1, UBASH3B, BCR, ZDHHC6, SPSB4, UNC13C, MTG2, ZFAT, RAD54B, PTPN14, HIVEP3, SMYD3, COG3, KIF13A, CAST,
CAPN8, TMEM132B, XKR4, ABCA4, EVC2, ATRNL1, TPRG1, MAPRE2, LUZP2, CDH13, ATXN7L1, PRDM16, SLC47A1, CRACR2A, CEP85L, NSMAF, JAKMIP3, CMIP, KLHL32, LNX1, SLC30A8, DPP6, LINGO2, LGMN, MACROD2,
SLA2, BARD1, ADGRB3, FAM107B, CD226, FNDC3B, SPATA16, PTPRK, DOCK1, CSMD1, COL4A4, FIP1L1, NTN4, VAV2, CREB5, EGFLAM, CSNK1G3, SRGAP1, NACC2, CCNY, SHANK2, SEZ6L, MYOF, CALCR, UMODL1,
COL4A1, NR3C1, CLYBL, IGF2R, KLHL18, TMEM132C, CROCC, CA12, FGGY, FLI1, DLGAP2, WDR86, PLCB1, TEX36, CDYL, DYNC2I1, MAPT, PARM1, TRAPPC9, PDE4B, APBB2, TNRC18, MACROD1, GRIK1, CACNA1C,
LRPPRC, FPGT-TNNI3K, CNPY1, KCNH7, MAX, CNTNAP5, DNMT3A, STON1, AGBL4, LIMD1, SBF2, ADAM12, PIBF1, ADGRG5, CATSPERB, LAMA2, SGCZ, SCN9A, HDDC2, PYY, DCC, FRY, TSPAN11, MGMT, AUTS2,
GRB10, TBC1D1, KCTD1, ATP8A2, DCUN1D3, TMEM135, MBOAT2, LRRC7, NTF3, PLB1, SEMA3E, ADAMTS17, SULF2, ZNF558, MET, ZNF557, ADAMTS3, MYOM2, PLPP3, RASGRF1, GPC6, TIMP2, PYY3, ADAMTS12, PTPRZ1,
ADGRV1, ALPL, RAD51B, AKAP6, DPF3, XPNPEP3, ZNF836, CAMTA1, MROH9, KCNMA1, ZBTB38, ARAP2, KIF1A, RORA, ALDH1A2, ACO1, TANGO6, PDCD6, CUBN, CTIF, PRIM2, RARB, CTNND2, SORCS1, AFAP1,
ACSL5, CCBE1, ARHGEF3, RBFOX1, ADCY10, FRMD4A, LSM12, RYR1, DPEP1, STEAP1B, TNIK, KDM1B, RFX6, STK32B, UNC5A, CHODL, ERI2, GNAQ, NTN1, CFAP95, HDAC9, SH3PXD2A, POU6F2, VWA3B, ANO4,
TMEM260, TENM4, ITPR2, DGKI, SHISA9, SYNE2, WWC1, ROBO2, SNX29P2, LMTK1, ZDHHC2, LVRN, PIAS1, ARHGAP8, NEGR1, DSCAML1, ARHGAP26, AFF3, RAPGEF5, THADA, ABAT, EGLN3, FOCAD, FLNB, NCOR2,
DAPK2, PRICKLE2, WNT5B, CYTH4, NELL1, SORCS3, PRKD3, KIAA0825, LDB2, MEIS2, NINJ2, TRHDE, KCNS3, HS3ST5, BCAR3, QSOX2, FRAS1, FSTL5, KCNH1, ADD3, ANKFN1, ATP6V0D2, GABRB1, COL23A1, EIF4G1,
SHB, ESRRG, TIAM1, DPH6, KLF12, FGF14, CPED1, BMPR1B, TNFRSF11A, IL1RAP, KPNA7, DNER, FBLN7, MCPH1, MUC4, TRAPPC12, TBC1D8, WRN, COX19, STK3, PRDM10, ZEB1, ENPP6, SRPK2, KCNMB2,
TOM1, SPIRE1, SDCCAG8, PODXL, NKAIN3, DENND2A, TCF7L1, EPHB1, R3HCC1L, ISM1, MYO18B, MASP1, WNT4, PRMT3, S100Z, SLC26A2, PALLD, ATP8A1, WWOX, P4HA1, SEMA5A, CARD11, ANO2, ANKLE2, TMEM192,
ETS1, COMMD10, PSD3, SNX27, STOX2, ADAMTS6, TSHZ3, RPS3, KIT, MGAT1, MPPED1, PITPNM3, SORBS2, OSMR, NCAM2, EFHD1, CAMK2B, ATXN1, OSBP2, PPP4R4, PTPN2, ST8SIA1, BCL11B, TMC6, CCDC60,
MAGI2, LRP3, CLSTN2, HSD17B4, IMPG1, MICAL2, ARHGAP18, BANK1, ALMS1, CMTM8, PIEZO2, ARHGEF10, HOXB3, SH3TC1, PRKCB, KCNK13, GFRA1, FAM184A, ITK, CEP290, ROR1, SMOC2, RGL1, CDH8, MAP3K5,
GRIK4, LRRTM4, XXYLT1, P2RX6, CCDC77, WDR7, GPATCH2L, OLFM3, WFDC1, BMPR2, TACR1, ITGA9, CELF4, NR3C2, NFATC2, TMTC2, COBLL1, SRGAP3, CMYA5, STX8, EPHA7, BNC2, PRKCZ, TLL2, FMNL2,
GDI2, CD44, FHIP1A, SLC7A5, SLC4A4, EPHA5, ARHGEF4, CCDC178, SLC15A1, GCNT2, NUCB1, SNTB2, ATP2C2, PCSK2, NFIC, ABCA1, CRYL1, PRKD1, PKNOX2, GAD2, OLFM2, AKAP13, DOCK8, NAV1, DLEU7,
NTNG1, CCDC85C, SH2D4A, SAMD4A, CACNG2, ERGIC1, TAFA1, SDR42E1, BASP1, SLC14A2, RASGEF1C, PAG1, EFNA5, WDCP, SLC4A7, CAMKMT, NEBL, SATB2, FER, GTF2A1L, DNAH17, FAT3, FHIT, GOLGA3, NAALADL2,
GNG7, NCAM1, ZBTB20, JAG2, TNR, MLLT3, MCTP2, RCL1, POLD3, GRK5, GRID1, PMS1, KCNQ1, PHLDB2, ATP2B2, ZNF365, SMAP1, RBMS3, SAMSN1, ADAMTS2, PFKFB3, SLCO3A1, EPAS1, EPDR1, ARRB1,
DRC9, MINDY2, LRP1B, KIRREL3, RAB27B, TSPEAR, DTHD1, ADCY3, ZBTB16, SLC10A6, MAPK4, CHST11, SLC10A7, TUSC3, SYT3, STPG2, SNX29, ERCC1, BICRA, KCNB2, IQGAP1, IL21R, CDC73, U2SURP, DPP10,
SNX6, QTMAN, DAZ3, ERBB4, GALNT18, STAC, UTRN, CUX2, NRG1, GLIS3, VGLL4, GTPBP4, SLC16A9, LSAMP, CTNNA3, AOAH, SMARCA2, OPCML, NOC3L, ATP10B, COL22A1, SGCD, BICD1, SLC35F2, SEPTIN9,
PLCE1, HDAC4, RCN1, NTM, FANCC, NAV3, MTPAP, PRKG1, CDIN1, DLG2, TTC39B, PDE11A, RAB11FIP5, GRIP1, TRDN, EPHA6, LINGO1, RBFOX3, CALD1, CACNA1A, RUNX1, HERC1, ERICH6B, LPP, ASIC2,
SNURF, FARP2, NFASC, TGIF2, PTPRT, CAPNS1, CEP128, SIK2, DLG5, OTOF, SLIT1, PLXDC2, ARHGAP22, CDH11, GPRC5A, ADARB2, PFKP, SH3BP4, ZDHHC11B, RAB11A, COL6A3, BICC1, ABRAXAS1, TASP1, FEZ2,
HIF3A, BCAS3, ADAM18, UNC5D, SIGLECL1, SLTM, CXCL12, DOCK4, GLI3, NKAIN1, MEGF10, PLA2G4E, ELK3, ABCA13, CACNA2D4, KCNAB1, DCHS2, EFCAB11, RBMS2, PAPPA, PEBP4, DNM3, ANK1, BCL2L14, FHOD3,
TCN2, JAKMIP2, EDIL3, PTPRD, TGFBR2, PLXNC1, IMMP2L, SLC35E4, SLIT3, SLC39A10, NFIB, TSPAN8, CDKL3, ACOXL, FOXP2, NOX4, UST, SYNE1, IRAG2, AEBP2, PPL, FMN2, TLN2, GRID2, PLA2G4C,
CA8, SPOCK3, FBXL7, RAI14, PCDH9, ALK, CNTN3, SLC24A2, AGMO, EPS8, ZMYND11, KLHL1, SNED1, COL5A1, SYN3, TRAP1, NRXN3, ZHX3, CSMD2, GALNT2, ADCY2, PARVB, SETBP1, BMP7, NEK1,
MPDZ, PPFIBP1, SORL1, PALM, PIP4K2A, KIF13B, DOK6, MYO5B, DMXL1, ZBTB7C, CALN1, RGS6, SNX25, CFAP77, TXNDC8, FOXK2
